Organism: Homo sapiens
Source: Harmonizome dataset DGIdb Drug Targets 2026
Set type: drug
Association: protein-drug associations by data aggregation and curation
Measurement: association by data aggregation

Genes (14):
CYP4B1, LPO, MUC2, CXCL2, F11, IL18, F9, CDKN1A, LPL, NOS1, PLAU, IL2RA, MAPK8, NFE2L2

Gene list: DEXTRAN SULFATE SODIUM
Link: https://dgidb.org/results?searchType=drug&searchTerms=DEXTRAN SULFATE SODIUM
